Organism: Homo sapiens
Source: Enrichr library lncHUB lncRNA Co-Expression
Set type: genes whose expression correlates most with the named gene across public RNA-seq samples
Resource: https://amp.pharm.mssm.edu/lnchub/

Genes (100):
MAGEE1, MYEF2, FBXW11, RAB9B, TUB, NEK1, DNAJC18, JPH4, DNM3, ANKRD26, GDI1, PYGO1, GPR158, ARHGEF9, C14orf132, AKT3, SLC22A17, KIAA0408, NCAM1, MMP16, ZNF287, SERINC1, BEX1, NKIRAS1, JAZF1,
EFR3B, NBEA, GNG2, KIDINS220, PABPC5, NAP1L5, ZNF483, ATP6V0A1, WDR17, DIP2C, NALCN, B4GAT1, TRIM23, CDS2, ADD1, DPYSL4, GPRASP2, DPP6, LSAMP, PJA2, TTBK2, ZNF25, GPRASP1, MTCL3, TSPYL4,
IFNA5, ANKRD30B, SLC23A2, KIF3A, MPDZ, DSTYK, ICA1L, RRAGB, TSPYL2, RAB39B, NAP1L3, LRCH2, CLASP2, APBB1, HABP4, WDR7, CTIF, ARMCX4, ARMCX1, FAM171B, CNRIP1, ZNF510, LIX1L, HDX, OR9A2,
PFKM, PLEKHM3, ADAM22, UNC80, MPP2, MAGEH1, ZNF704, USP11, RUFY3, GNAO1, KIFAP3, PIP4P2, ATL1, TTC3, TERF2IP, TCEAL2, ZSCAN26, GARNL3, EID1, NEXMIF, LRRC4C, ADGRB3, GNPDA2, CSRNP3, TP53BP1

Set: PABPC5-AS1
